# ubiquitin ligase activator activity (GO:1990757)

Organism: Homo sapiens
Source: miEAA, GO Annotations indirect mature

microRNAs (243):
hsa-let-7a-3p hsa-let-7b-3p hsa-let-7b-5p hsa-let-7e-5p hsa-let-7f-1-3p hsa-let-7f-2-3p hsa-miR-101-3p hsa-miR-10a-3p hsa-miR-10a-5p hsa-miR-1185-1-3p hsa-miR-1185-2-3p hsa-miR-1185-5p hsa-miR-1207-5p hsa-miR-122b-5p hsa-miR-1260b hsa-miR-1265 hsa-miR-1267 hsa-miR-1288-5p hsa-miR-1293 hsa-miR-1303 hsa-miR-1343-5p hsa-miR-142-3p hsa-miR-148a-3p hsa-miR-148a-5p hsa-miR-148b-3p
hsa-miR-149-3p hsa-miR-152-3p hsa-miR-153-3p hsa-miR-155-5p hsa-miR-15a-5p hsa-miR-15b-5p hsa-miR-16-5p hsa-miR-181a-5p hsa-miR-182-5p hsa-miR-1827 hsa-miR-183-5p hsa-miR-186-3p hsa-miR-187-5p hsa-miR-188-5p hsa-miR-18a-5p hsa-miR-1909-5p hsa-miR-190a-5p hsa-miR-1910-3p hsa-miR-192-5p hsa-miR-193b-3p hsa-miR-194-5p hsa-miR-195-5p hsa-miR-196a-5p hsa-miR-196b-5p hsa-miR-1976
hsa-miR-200b-3p hsa-miR-200c-3p hsa-miR-203a-5p hsa-miR-214-3p hsa-miR-215-5p hsa-miR-218-5p hsa-miR-219b-5p hsa-miR-221-3p hsa-miR-221-5p hsa-miR-222-3p hsa-miR-2355-5p hsa-miR-23a-5p hsa-miR-23b-3p hsa-miR-23b-5p hsa-miR-24-3p hsa-miR-2682-5p hsa-miR-296-3p hsa-miR-29b-2-5p hsa-miR-302c-3p hsa-miR-302f hsa-miR-30a-3p hsa-miR-30a-5p hsa-miR-30d-3p hsa-miR-30e-3p hsa-miR-3115
hsa-miR-3136-3p hsa-miR-3140-3p hsa-miR-3147 hsa-miR-3148 hsa-miR-3150a-3p hsa-miR-3175 hsa-miR-320a-3p hsa-miR-323a-3p hsa-miR-329-5p hsa-miR-335-3p hsa-miR-33b-3p hsa-miR-34a-5p hsa-miR-34b-5p hsa-miR-34c-5p hsa-miR-3605-5p hsa-miR-3616-3p hsa-miR-3619-5p hsa-miR-363-5p hsa-miR-3658 hsa-miR-367-5p hsa-miR-3679-5p hsa-miR-3714 hsa-miR-3912-5p hsa-miR-3925-3p hsa-miR-3974
hsa-miR-421 hsa-miR-4255 hsa-miR-4271 hsa-miR-4276 hsa-miR-4277 hsa-miR-4279 hsa-miR-4282 hsa-miR-4287 hsa-miR-429 hsa-miR-4310 hsa-miR-4328 hsa-miR-4433a-3p hsa-miR-4436b-3p hsa-miR-4463 hsa-miR-4464 hsa-miR-4468 hsa-miR-448 hsa-miR-4483 hsa-miR-449a hsa-miR-449b-5p hsa-miR-449c-5p hsa-miR-4514 hsa-miR-452-5p hsa-miR-455-5p hsa-miR-4632-5p
hsa-miR-4639-5p hsa-miR-4652-3p hsa-miR-4667-5p hsa-miR-4672 hsa-miR-4676-3p hsa-miR-4685-3p hsa-miR-4685-5p hsa-miR-4692 hsa-miR-4695-5p hsa-miR-4700-3p hsa-miR-4700-5p hsa-miR-4709-5p hsa-miR-4711-5p hsa-miR-4722-5p hsa-miR-4728-5p hsa-miR-4729 hsa-miR-4742-5p hsa-miR-4743-3p hsa-miR-4748 hsa-miR-4762-5p hsa-miR-4763-3p hsa-miR-4768-3p hsa-miR-4789-5p hsa-miR-4793-5p hsa-miR-493-3p
hsa-miR-497-5p hsa-miR-5008-5p hsa-miR-505-3p hsa-miR-5088-3p hsa-miR-515-3p hsa-miR-5191 hsa-miR-5196-3p hsa-miR-519e-3p hsa-miR-520f-3p hsa-miR-541-3p hsa-miR-548ac hsa-miR-548ae-3p hsa-miR-548ag hsa-miR-548ah-3p hsa-miR-548ai hsa-miR-548aj-3p hsa-miR-548am-3p hsa-miR-548an hsa-miR-548aq-3p hsa-miR-548au-3p hsa-miR-548ba hsa-miR-548bb-3p hsa-miR-548d-3p hsa-miR-548h-3p hsa-miR-548j-3p
hsa-miR-548m hsa-miR-548v hsa-miR-548x-3p hsa-miR-548z hsa-miR-554 hsa-miR-5581-3p hsa-miR-561-3p hsa-miR-5694 hsa-miR-5696 hsa-miR-570-5p hsa-miR-5701 hsa-miR-584-3p hsa-miR-590-3p hsa-miR-605-3p hsa-miR-624-5p hsa-miR-651-3p hsa-miR-6510-5p hsa-miR-6511a-5p hsa-miR-6512-3p hsa-miR-654-5p hsa-miR-6720-5p hsa-miR-6734-3p hsa-miR-6735-5p hsa-miR-6742-5p hsa-miR-6745
hsa-miR-6748-5p hsa-miR-6756-5p hsa-miR-6763-5p hsa-miR-6766-5p hsa-miR-6768-5p hsa-miR-6769a-5p hsa-miR-6769b-5p hsa-miR-6785-5p hsa-miR-6793-3p hsa-miR-6808-5p hsa-miR-6814-5p hsa-miR-6823-5p hsa-miR-6825-5p hsa-miR-6837-5p hsa-miR-6849-3p hsa-miR-6866-5p hsa-miR-6871-5p hsa-miR-6879-5p hsa-miR-6883-5p hsa-miR-6884-5p hsa-miR-6893-5p hsa-miR-7151-5p hsa-miR-7155-3p hsa-miR-7157-5p hsa-miR-744-5p
hsa-miR-761 hsa-miR-765 hsa-miR-766-3p hsa-miR-766-5p hsa-miR-7843-5p hsa-miR-7852-3p hsa-miR-8060 hsa-miR-8089 hsa-miR-877-5p hsa-miR-892c-3p hsa-miR-92a-2-5p hsa-miR-92a-3p hsa-miR-93-3p hsa-miR-939-5p hsa-miR-940 hsa-miR-941 hsa-miR-98-3p hsa-miR-98-5p
